Organism: Homo sapiens
Source: miEAA, miRPathDB GO Biological process mature

microRNAs (11):
hsa-miR-422a hsa-miR-663a hsa-miR-199a-5p hsa-miR-203a-3p hsa-miR-186-5p hsa-miR-6774-3p hsa-miR-31-5p hsa-miR-744-5p hsa-miR-146a-5p hsa-miR-138-5p hsa-miR-218-5p

microRNA set: neural tube closure
